Curated Gene Ontology annotations of one organism
Evidence codes: EXP inferred from experiment

extracellular region (cellular component, GO:0005576)
- P18998 (Phospholipase A2 homolog mojave toxin acidic chain): located in, EXP PMID:2310754
- P0C7X7 (Disintegrin mojastin-2): located in, EXP PMID:16084550; located in, EXP PMID:20598348

Organism: Crotalus scutulatus scutulatus
